Organism: Homo sapiens
Source: miEAA, GO Annotations indirect mature (part 2 of 2)

microRNAs, continued:
hsa-miR-4535, hsa-miR-3180-3p, hsa-miR-4307, hsa-miR-6798-5p, hsa-miR-221-5p, hsa-miR-1202, hsa-miR-3195, hsa-miR-6804-3p, hsa-miR-506-3p, hsa-miR-541-3p, hsa-miR-6855-5p, hsa-miR-4427, hsa-miR-921, hsa-miR-506-5p, hsa-miR-6747-5p, hsa-miR-513b-5p, hsa-miR-320d, hsa-miR-491-5p, hsa-miR-4732-3p, hsa-miR-6071, hsa-miR-548bb-3p, hsa-miR-147a, hsa-let-7b-3p, hsa-miR-4643, hsa-miR-6857-3p,
hsa-miR-500a-3p, hsa-miR-4317, hsa-miR-106a-3p, hsa-miR-487b-3p, hsa-miR-3714, hsa-miR-495-3p, hsa-miR-5698, hsa-miR-218-2-3p, hsa-miR-4524a-3p, hsa-miR-4472, hsa-miR-514a-5p, hsa-miR-508-3p, hsa-miR-1255b-5p, hsa-miR-3613-5p, hsa-miR-367-5p, hsa-miR-4291, hsa-miR-6882-3p, hsa-miR-7154-3p, hsa-miR-376a-3p, hsa-miR-548d-3p, hsa-miR-6773-3p, hsa-miR-6774-5p, hsa-miR-4641, hsa-miR-6501-5p, hsa-miR-3684,
hsa-miR-1255b-2-3p, hsa-miR-6069, hsa-miR-2909, hsa-miR-365b-3p, hsa-miR-654-5p, hsa-miR-30d-5p, hsa-miR-4753-3p, hsa-miR-6754-5p, hsa-miR-887-5p, hsa-miR-210-3p, hsa-miR-6126, hsa-miR-4757-5p, hsa-miR-148b-3p, hsa-miR-6132, hsa-miR-20b-3p, hsa-miR-1249-5p, hsa-miR-515-3p, hsa-miR-4273, hsa-miR-15a-3p, hsa-miR-29c-3p, hsa-miR-4286, hsa-miR-550a-3-5p, hsa-miR-4418, hsa-miR-5581-5p, hsa-miR-518f-3p,
hsa-miR-551b-3p, hsa-miR-663a, hsa-miR-6875-3p, hsa-miR-7112-5p, hsa-miR-564, hsa-miR-3122, hsa-miR-627-5p, hsa-miR-658, hsa-miR-376c-3p, hsa-miR-610, hsa-miR-323a-3p, hsa-miR-3160-3p, hsa-miR-3940-5p, hsa-miR-513a-3p, hsa-miR-7702, hsa-miR-6775-5p, hsa-miR-147b-3p, hsa-miR-4783-5p, hsa-miR-744-3p, hsa-miR-6124, hsa-miR-133a-3p, hsa-miR-1537-5p, hsa-miR-548ae-3p, hsa-miR-6499-5p, hsa-miR-151a-3p,
hsa-miR-7150, hsa-miR-6084, hsa-miR-1301-3p, hsa-miR-7111-5p, hsa-miR-132-3p, hsa-miR-1294, hsa-miR-1470, hsa-miR-4524a-5p, hsa-miR-133b, hsa-miR-1263, hsa-miR-3616-5p, hsa-miR-7847-3p, hsa-miR-6873-3p, hsa-miR-488-3p, hsa-miR-483-3p, hsa-miR-553, hsa-miR-3913-3p, hsa-miR-4292, hsa-miR-181c-5p, hsa-miR-4697-5p, hsa-miR-488-5p, hsa-miR-4793-3p, hsa-miR-8056, hsa-miR-3713, hsa-miR-508-5p,
hsa-miR-4661-3p, hsa-miR-642a-3p, hsa-miR-7703, hsa-miR-4801, hsa-miR-20a-5p, hsa-miR-4650-5p, hsa-miR-6722-5p, hsa-miR-6761-5p, hsa-miR-4690-5p, hsa-miR-4782-3p, hsa-miR-191-3p, hsa-miR-2116-5p, hsa-miR-6751-5p, hsa-miR-331-5p, hsa-miR-7850-5p, hsa-miR-2355-5p, hsa-miR-545-5p, hsa-miR-32-5p, hsa-miR-6892-5p, hsa-miR-938, hsa-miR-6778-3p, hsa-miR-4727-3p, hsa-miR-4791, hsa-miR-3609, hsa-miR-3116,
hsa-miR-6888-5p, hsa-miR-3620-3p, hsa-miR-7113-5p, hsa-miR-8064, hsa-miR-199b-3p, hsa-miR-3182, hsa-miR-519a-3p, hsa-miR-3127-5p, hsa-miR-651-5p, hsa-miR-6165, hsa-miR-20a-3p, hsa-miR-561-5p, hsa-miR-3655, hsa-miR-6511b-3p, hsa-miR-3529-3p, hsa-miR-4450, hsa-miR-657, hsa-miR-331-3p, hsa-miR-2276-3p, hsa-miR-548at-5p, hsa-miR-499b-5p, hsa-miR-3668, hsa-miR-487b-5p, hsa-miR-3150b-3p, hsa-miR-3064-5p,
hsa-miR-6835-5p, hsa-miR-5190, hsa-miR-942-5p, hsa-miR-939-3p, hsa-miR-3150b-5p, hsa-miR-3928-5p, hsa-miR-4277, hsa-miR-1538, hsa-miR-6128, hsa-miR-3200-3p, hsa-miR-380-5p, hsa-miR-4727-5p, hsa-miR-1298-5p, hsa-miR-6830-5p, hsa-miR-369-3p, hsa-miR-6793-3p, hsa-miR-4722-3p, hsa-miR-2113, hsa-miR-4438, hsa-miR-548aa, hsa-miR-10a-3p, hsa-miR-18b-3p, hsa-miR-1237-5p, hsa-miR-648, hsa-miR-4766-3p,
hsa-miR-592, hsa-miR-1270, hsa-miR-4289, hsa-miR-6731-5p, hsa-miR-4301, hsa-miR-500b-3p, hsa-miR-6827-5p, hsa-miR-122-5p, hsa-miR-501-5p, hsa-miR-6822-5p, hsa-miR-4681, hsa-miR-8082, hsa-miR-29a-5p, hsa-miR-6757-5p, hsa-miR-1307-3p, hsa-miR-7973, hsa-miR-4660, hsa-miR-6715a-3p, hsa-miR-378c, hsa-miR-520f-5p, hsa-miR-122-3p, hsa-miR-4684-3p, hsa-miR-3667-5p, hsa-miR-548f-5p, hsa-miR-432-5p,
hsa-miR-6889-3p, hsa-miR-548aj-3p, hsa-miR-4645-3p, hsa-miR-1825, hsa-miR-4745-3p, hsa-miR-96-5p, hsa-miR-1471, hsa-miR-3128, hsa-miR-335-5p, hsa-miR-1207-3p, hsa-miR-5100, hsa-miR-6734-5p, hsa-miR-6739-5p, hsa-miR-4786-3p, hsa-miR-4425, hsa-miR-143-3p, hsa-miR-6515-3p, hsa-miR-3620-5p, hsa-miR-664a-3p, hsa-miR-5007-5p, hsa-miR-3186-3p, hsa-miR-3193, hsa-miR-570-3p, hsa-miR-423-3p, hsa-miR-4707-5p,
hsa-miR-6788-5p, hsa-miR-758-3p, hsa-miR-617, hsa-miR-661, hsa-miR-455-3p, hsa-miR-144-3p, hsa-miR-129-5p, hsa-miR-1264, hsa-miR-552-3p, hsa-miR-3960, hsa-miR-140-3p, hsa-miR-16-2-3p, hsa-miR-3529-5p, hsa-miR-30b-5p, hsa-miR-1182, hsa-miR-4433b-3p, hsa-miR-4256, hsa-miR-5093, hsa-miR-605-5p, hsa-miR-597-5p, hsa-miR-3978, hsa-miR-192-5p, hsa-miR-6506-3p, hsa-miR-6729-5p, hsa-miR-6081,
hsa-miR-671-3p, hsa-miR-4700-3p, hsa-miR-548as-5p, hsa-miR-6812-3p, hsa-miR-6852-3p, hsa-miR-3936, hsa-miR-6805-3p, hsa-miR-548ae-5p, hsa-miR-6727-3p, hsa-miR-6722-3p, hsa-miR-944, hsa-miR-16-1-3p, hsa-miR-6745, hsa-miR-1267, hsa-miR-320b, hsa-miR-571, hsa-miR-190a-5p, hsa-miR-4999-3p, hsa-miR-493-5p, hsa-miR-6793-5p, hsa-miR-6796-5p, hsa-miR-3121-5p, hsa-miR-3977, hsa-miR-6499-3p, hsa-miR-135b-5p,
hsa-miR-6804-5p, hsa-miR-365a-3p, hsa-miR-4318, hsa-miR-7110-5p, hsa-miR-4755-3p, hsa-miR-1915-5p, hsa-miR-548a-5p, hsa-miR-449b-3p, hsa-miR-4501, hsa-miR-4685-5p, hsa-miR-1288-5p, hsa-miR-626, hsa-miR-3909, hsa-miR-3197, hsa-miR-7107-3p, hsa-miR-4720-5p, hsa-miR-6799-3p, hsa-miR-6757-3p, hsa-miR-5693, hsa-miR-3663-3p, hsa-miR-6074, hsa-miR-1256, hsa-miR-582-5p, hsa-miR-24-3p, hsa-miR-4453,
hsa-miR-429, hsa-miR-6762-5p, hsa-miR-548ar-5p, hsa-miR-6796-3p, hsa-miR-1255a, hsa-miR-193a-3p, hsa-let-7c-5p, hsa-miR-2278, hsa-miR-600, hsa-miR-4799-5p, hsa-miR-6764-3p, hsa-miR-365b-5p, hsa-miR-593-5p, hsa-miR-1181, hsa-miR-6866-3p, hsa-miR-145-3p, hsa-miR-4659a-5p, hsa-miR-6801-5p, hsa-miR-6858-3p, hsa-miR-302c-5p, hsa-miR-379-3p, hsa-miR-4538, hsa-miR-4716-3p, hsa-miR-1184, hsa-miR-548t-5p,
hsa-miR-548b-3p, hsa-miR-3689c, hsa-miR-6772-3p, hsa-miR-595, hsa-miR-5787, hsa-miR-5189-3p, hsa-miR-6769b-5p, hsa-miR-4287, hsa-miR-6872-5p, hsa-miR-636, hsa-miR-3919, hsa-miR-2114-5p, hsa-miR-4769-5p, hsa-miR-520f-3p, hsa-miR-652-5p, hsa-miR-3670, hsa-miR-4999-5p, hsa-miR-218-5p, hsa-miR-5008-5p, hsa-miR-6892-3p, hsa-miR-6847-5p, hsa-miR-4464, hsa-miR-4783-3p, hsa-miR-4662b, hsa-miR-1228-5p,
hsa-let-7f-2-3p, hsa-miR-3613-3p, hsa-miR-7161-3p, hsa-miR-549a-3p, hsa-miR-7853-5p, hsa-miR-4477b, hsa-miR-30a-5p, hsa-miR-4520-2-3p, hsa-miR-3136-3p, hsa-miR-3922-3p, hsa-miR-187-5p, hsa-miR-31-3p, hsa-miR-4465, hsa-miR-4726-3p, hsa-miR-4666b, hsa-miR-5697, hsa-miR-583, hsa-miR-7849-3p, hsa-miR-6715b-3p, hsa-miR-4264, hsa-miR-6862-3p, hsa-miR-3913-5p, hsa-miR-937-5p, hsa-miR-3189-5p, hsa-miR-1246,
hsa-miR-6833-3p, hsa-miR-4680-5p, hsa-miR-2355-3p, hsa-miR-194-3p, hsa-miR-363-3p, hsa-miR-526a-5p, hsa-miR-6795-3p, hsa-miR-4662a-3p, hsa-miR-573, hsa-miR-138-5p, hsa-miR-4329, hsa-miR-3920, hsa-miR-4485-3p, hsa-miR-380-3p, hsa-miR-4724-5p, hsa-miR-624-3p, hsa-miR-8485, hsa-miR-3934-3p, hsa-miR-3161, hsa-miR-5585-5p, hsa-miR-106a-5p, hsa-miR-6843-3p, hsa-miR-191-5p, hsa-miR-548s, hsa-miR-4481,
hsa-miR-3160-5p, hsa-miR-186-5p, hsa-miR-502-3p, hsa-let-7a-5p, hsa-miR-6861-5p, hsa-miR-6500-3p, hsa-miR-3184-3p, hsa-miR-548ax, hsa-miR-7159-5p, hsa-miR-6738-5p, hsa-miR-5192, hsa-miR-1909-3p, hsa-miR-323b-3p, hsa-miR-6767-5p, hsa-miR-19b-2-5p, hsa-miR-369-5p, hsa-miR-616-5p, hsa-miR-5195-3p, hsa-miR-4781-3p, hsa-miR-4665-3p, hsa-miR-17-5p, hsa-miR-6775-3p, hsa-miR-936, hsa-miR-4659b-3p, hsa-miR-514a-3p,
hsa-miR-6825-3p, hsa-miR-6816-3p, hsa-miR-1277-3p, hsa-miR-499a-5p, hsa-miR-4441, hsa-miR-1292-5p, hsa-miR-370-5p, hsa-miR-3611, hsa-miR-668-5p, hsa-miR-590-3p, hsa-miR-1281, hsa-miR-8060, hsa-miR-6741-3p, hsa-miR-3166, hsa-miR-151a-5p, hsa-miR-32-3p, hsa-miR-330-3p, hsa-miR-876-5p, hsa-miR-3173-3p, hsa-miR-6808-3p, hsa-miR-4251, hsa-miR-4298, hsa-miR-3941, hsa-miR-877-3p, hsa-miR-7706,
hsa-miR-134-3p, hsa-miR-584-3p, hsa-miR-548au-5p, hsa-miR-548am-3p, hsa-miR-518e-5p, hsa-miR-518c-5p, hsa-miR-7856-5p, hsa-miR-4482-5p, hsa-miR-3671, hsa-miR-6864-3p, hsa-miR-4646-5p, hsa-miR-152-5p, hsa-miR-6756-3p, hsa-miR-1539, hsa-miR-4640-3p, hsa-miR-548x-3p, hsa-miR-6513-5p, hsa-miR-4276, hsa-miR-27a-5p, hsa-miR-6727-5p, hsa-miR-148a-3p, hsa-miR-99b-5p, hsa-miR-454-3p, hsa-miR-200c-5p, hsa-miR-3126-3p,
hsa-miR-6503-3p, hsa-miR-519b-3p, hsa-miR-548z, hsa-miR-4728-3p, hsa-miR-616-3p, hsa-miR-483-5p, hsa-miR-1225-3p, hsa-miR-7151-5p, hsa-miR-7704, hsa-miR-5007-3p, hsa-miR-432-3p, hsa-miR-208b-5p, hsa-miR-7854-3p, hsa-miR-708-3p, hsa-miR-5582-5p, hsa-miR-3171, hsa-miR-1269b, hsa-miR-203b-5p, hsa-miR-4769-3p, hsa-miR-4536-5p, hsa-miR-4745-5p, hsa-miR-6510-5p, hsa-miR-6839-5p, hsa-miR-188-3p, hsa-miR-3658,
hsa-miR-3162-3p, hsa-miR-8054, hsa-miR-942-3p, hsa-miR-4688, hsa-miR-591, hsa-miR-6776-5p, hsa-miR-1203, hsa-miR-6877-3p, hsa-miR-424-3p, hsa-miR-598-3p, hsa-miR-340-3p, hsa-miR-3689e, hsa-miR-1250-5p, hsa-miR-5588-5p, hsa-miR-1268b, hsa-miR-3916, hsa-miR-6786-5p, hsa-miR-1178-3p, hsa-miR-4315, hsa-miR-494-5p, hsa-miR-6733-3p, hsa-miR-6070, hsa-miR-6744-5p, hsa-miR-6859-3p, hsa-miR-101-3p,
hsa-miR-539-3p, hsa-miR-6752-3p, hsa-miR-5588-3p, hsa-miR-653-5p, hsa-miR-548g-3p, hsa-miR-8067, hsa-miR-4446-5p, hsa-miR-1291, hsa-miR-6895-3p, hsa-miR-613, hsa-miR-6079, hsa-miR-4735-3p, hsa-miR-4798-5p, hsa-miR-4786-5p, hsa-miR-155-3p, hsa-miR-8078, hsa-miR-3928-3p, hsa-miR-5583-5p, hsa-miR-548b-5p, hsa-miR-378f, hsa-miR-2467-5p, hsa-miR-5586-3p, hsa-miR-4440, hsa-miR-4254, hsa-miR-181a-3p,
hsa-miR-6752-5p, hsa-miR-6889-5p, hsa-miR-516b-5p, hsa-miR-5004-3p, hsa-miR-6756-5p, hsa-miR-3622a-5p, hsa-miR-197-3p, hsa-miR-519e-5p, hsa-miR-653-3p, hsa-miR-4524b-3p, hsa-miR-6828-3p, hsa-miR-5591-3p, hsa-miR-1227-3p, hsa-miR-6841-3p, hsa-miR-578, hsa-miR-17-3p, hsa-miR-5088-3p, hsa-miR-378i, hsa-miR-19a-5p, hsa-miR-575, hsa-miR-3137, hsa-miR-509-3-5p, hsa-miR-300, hsa-miR-7108-5p, hsa-miR-548ai,
hsa-miR-1231, hsa-miR-3190-5p, hsa-miR-555, hsa-miR-520c-5p, hsa-miR-92a-2-5p, hsa-miR-5091, hsa-miR-4781-5p, hsa-miR-208b-3p, hsa-miR-660-5p, hsa-miR-6726-5p, hsa-miR-4485-5p, hsa-miR-4632-5p, hsa-miR-3943, hsa-miR-6813-5p, hsa-miR-6876-5p, hsa-miR-633, hsa-miR-4765, hsa-miR-6755-3p, hsa-miR-4293, hsa-miR-4714-3p, hsa-miR-802, hsa-miR-4638-5p, hsa-miR-155-5p, hsa-miR-4474-5p, hsa-miR-5087,
hsa-miR-4288, hsa-miR-519a-5p, hsa-miR-4278, hsa-miR-4504, hsa-miR-3617-3p, hsa-miR-4731-5p, hsa-miR-4430, hsa-miR-92b-3p, hsa-miR-92b-5p, hsa-miR-3677-3p, hsa-miR-22-3p, hsa-miR-219b-5p, hsa-miR-4691-5p, hsa-miR-628-5p, hsa-miR-518d-5p, hsa-miR-4480, hsa-miR-8079, hsa-miR-4742-5p, hsa-miR-1226-3p, hsa-miR-4424, hsa-miR-6773-5p, hsa-miR-297, hsa-miR-6835-3p, hsa-miR-485-5p, hsa-miR-6759-5p,
hsa-miR-449c-3p, hsa-miR-4540, hsa-miR-584-5p, hsa-miR-520b-3p, hsa-miR-5001-5p, hsa-miR-224-5p, hsa-miR-6085, hsa-miR-4316, hsa-miR-3140-3p, hsa-miR-5089-5p, hsa-miR-141-3p, hsa-miR-6862-5p, hsa-miR-4689, hsa-miR-6511a-3p, hsa-miR-532-5p, hsa-miR-140-5p, hsa-miR-558, hsa-miR-6817-5p, hsa-miR-450b-3p, hsa-miR-130a-5p, hsa-miR-3659, hsa-miR-8065, hsa-miR-1910-5p, hsa-miR-3130-5p, hsa-miR-1323,
hsa-miR-124-3p, hsa-miR-6858-5p, hsa-miR-411-5p, hsa-let-7d-5p, hsa-miR-153-5p, hsa-miR-4304, hsa-miR-4762-5p, hsa-miR-1343-3p, hsa-miR-378h, hsa-miR-6792-3p, hsa-miR-137-3p, hsa-miR-6819-5p, hsa-miR-4328, hsa-miR-412-3p, hsa-miR-676-3p, hsa-miR-3912-3p, hsa-miR-6880-5p, hsa-miR-1245b-3p, hsa-miR-5090, hsa-miR-127-5p, hsa-miR-3149, hsa-miR-10a-5p, hsa-miR-1245b-5p, hsa-miR-1238-3p, hsa-miR-212-5p,
hsa-miR-4484, hsa-miR-6838-5p, hsa-miR-641, hsa-miR-4460, hsa-miR-892c-5p, hsa-miR-4488, hsa-miR-3181, hsa-miR-29b-2-5p, hsa-miR-6816-5p, hsa-miR-4680-3p, hsa-miR-376b-5p, hsa-miR-3688-3p, hsa-miR-1199-3p, hsa-miR-606, hsa-miR-598-5p, hsa-miR-509-5p, hsa-miR-556-3p, hsa-miR-874-3p, hsa-miR-6502-5p, hsa-miR-4529-5p, hsa-miR-8080, hsa-miR-654-3p, hsa-miR-200a-3p, hsa-miR-3678-3p, hsa-miR-7113-3p,
hsa-miR-4760-3p, hsa-miR-449c-5p, hsa-miR-1234-3p, hsa-miR-4282, hsa-miR-6771-3p, hsa-miR-6770-3p, hsa-miR-6510-3p, hsa-miR-3675-5p, hsa-miR-149-3p, hsa-miR-548w, hsa-miR-5581-3p, hsa-miR-8074, hsa-miR-6814-5p, hsa-miR-675-5p, hsa-miR-6763-3p, hsa-miR-7151-3p, hsa-miR-3938, hsa-miR-423-5p, hsa-miR-517c-3p, hsa-miR-4437, hsa-miR-634, hsa-miR-522-5p, hsa-miR-4718, hsa-miR-484, hsa-miR-1973,
hsa-miR-6515-5p, hsa-miR-203b-3p, hsa-let-7b-5p, hsa-miR-6068, hsa-miR-6075, hsa-miR-4444, hsa-miR-520c-3p, hsa-miR-3170, hsa-miR-557, hsa-miR-888-5p, hsa-miR-4522, hsa-miR-6779-5p, hsa-miR-5590-3p, hsa-miR-874-5p, hsa-miR-5701, hsa-miR-6866-5p, hsa-miR-4722-5p, hsa-miR-4503, hsa-miR-4710, hsa-miR-195-3p, hsa-miR-6894-3p, hsa-miR-329-5p, hsa-miR-4726-5p, hsa-miR-33a-5p, hsa-miR-135b-3p,
hsa-miR-95-3p, hsa-miR-4489, hsa-miR-4533, hsa-miR-5708, hsa-miR-623, hsa-miR-4652-5p, hsa-miR-4782-5p, hsa-miR-875-5p, hsa-miR-4475, hsa-miR-4482-3p, hsa-miR-3605-5p, hsa-miR-3927-3p, hsa-miR-4457, hsa-miR-93-3p, hsa-miR-373-5p, hsa-miR-224-3p, hsa-miR-6831-3p, hsa-miR-587, hsa-miR-4290, hsa-miR-3664-5p, hsa-miR-4684-5p, hsa-miR-520a-5p, hsa-miR-3614-5p, hsa-miR-3675-3p, hsa-miR-219a-5p,
hsa-miR-548j-5p, hsa-miR-3929, hsa-miR-1204, hsa-miR-4679, hsa-miR-6721-5p, hsa-miR-544a, hsa-miR-1468-3p, hsa-miR-1972, hsa-miR-6794-5p, hsa-miR-5000-5p, hsa-miR-7978, hsa-miR-24-2-5p, hsa-miR-449a, hsa-miR-4768-5p, hsa-let-7e-5p, hsa-miR-6740-3p, hsa-miR-7153-5p, hsa-miR-6758-5p, hsa-miR-890, hsa-miR-548e-5p, hsa-miR-6890-3p, hsa-miR-3681-5p, hsa-miR-3664-3p, hsa-miR-15b-5p, hsa-miR-299-5p,
hsa-miR-34c-5p, hsa-miR-6853-5p, hsa-miR-8070, hsa-miR-4800-3p, hsa-miR-3923, hsa-miR-4756-3p, hsa-miR-7107-5p, hsa-miR-5580-3p, hsa-miR-3187-5p, hsa-miR-548as-3p, hsa-miR-6719-3p, hsa-miR-519d-3p, hsa-miR-4661-5p, hsa-miR-190b-5p, hsa-miR-632, hsa-miR-3129-5p, hsa-miR-6830-3p, hsa-miR-520g-3p, hsa-miR-5699-5p, hsa-miR-3685, hsa-miR-625-5p, hsa-miR-1292-3p, hsa-miR-4265, hsa-miR-4713-5p, hsa-miR-181b-5p,
hsa-miR-4314, hsa-miR-30e-3p, hsa-miR-7152-5p, hsa-miR-6768-5p, hsa-miR-1-3p, hsa-miR-769-5p, hsa-miR-106b-3p, hsa-miR-3123, hsa-miR-544b, hsa-miR-6839-3p, hsa-miR-6856-3p, hsa-miR-4635, hsa-miR-1284, hsa-miR-93-5p, hsa-miR-6505-3p, hsa-miR-548aj-5p, hsa-miR-193b-3p, hsa-miR-6800-5p, hsa-miR-1287-3p, hsa-miR-3125, hsa-miR-3689a-3p, hsa-miR-1908-3p, hsa-miR-889-5p, hsa-let-7g-5p, hsa-miR-499a-3p,
hsa-miR-4715-5p, hsa-miR-548a-3p, hsa-miR-148b-5p, hsa-miR-6504-5p, hsa-miR-612, hsa-miR-5703, hsa-miR-1911-5p, hsa-miR-129-2-3p, hsa-miR-4435, hsa-miR-214-5p, hsa-miR-6762-3p, hsa-miR-4766-5p, hsa-miR-643, hsa-miR-6718-5p, hsa-miR-1271-5p, hsa-miR-193b-5p, hsa-miR-4654, hsa-miR-548av-3p, hsa-miR-3135a, hsa-miR-6837-3p, hsa-miR-548ao-3p, hsa-miR-6826-3p, hsa-miR-6823-3p, hsa-miR-3192-5p, hsa-miR-500b-5p,
hsa-miR-3132, hsa-miR-345-3p, hsa-miR-124-5p, hsa-miR-4665-5p, hsa-miR-4708-5p, hsa-miR-6849-5p, hsa-miR-6089, hsa-miR-185-3p, hsa-miR-3155a, hsa-miR-6815-5p, hsa-miR-3682-3p, hsa-miR-181b-3p, hsa-miR-30b-3p, hsa-miR-4498, hsa-miR-664a-5p, hsa-miR-589-3p, hsa-let-7f-5p, hsa-miR-23c, hsa-miR-216b-3p, hsa-miR-621, hsa-miR-548at-3p, hsa-miR-4274, hsa-miR-5702, hsa-miR-6072, hsa-miR-3189-3p,
hsa-miR-4804-5p, hsa-miR-2116-3p, hsa-miR-301b-3p, hsa-miR-1227-5p, hsa-miR-6833-5p, hsa-miR-6851-3p, hsa-miR-6844, hsa-miR-548d-5p, hsa-miR-16-5p, hsa-miR-7110-3p, hsa-miR-1276, hsa-miR-217-5p, hsa-miR-4512, hsa-miR-122b-5p, hsa-miR-1253, hsa-miR-139-3p, hsa-miR-302c-3p, hsa-miR-7159-3p, hsa-miR-6891-3p, hsa-miR-3976, hsa-miR-5589-3p, hsa-miR-6882-5p, hsa-miR-127-3p, hsa-miR-6797-5p, hsa-miR-548i,
hsa-miR-136-5p, hsa-miR-5196-3p, hsa-miR-3972, hsa-miR-337-3p, hsa-miR-6720-5p, hsa-miR-328-5p, hsa-miR-1244, hsa-miR-7844-5p, hsa-miR-3974, hsa-miR-138-2-3p, hsa-miR-6823-5p, hsa-miR-4709-3p, hsa-miR-146a-3p, hsa-miR-3139, hsa-miR-182-5p, hsa-miR-382-5p, hsa-miR-3126-5p, hsa-let-7g-3p, hsa-miR-892b, hsa-miR-197-5p, hsa-miR-374b-3p, hsa-miR-548k, hsa-miR-5579-3p, hsa-miR-548c-3p, hsa-miR-26b-3p,
hsa-miR-4716-5p, hsa-miR-1275, hsa-miR-675-3p, hsa-miR-3926, hsa-miR-4771, hsa-miR-3973, hsa-miR-5197-5p, hsa-miR-6765-3p, hsa-miR-103a-3p, hsa-miR-892c-3p, hsa-miR-4795-5p, hsa-miR-4736, hsa-miR-4768-3p, hsa-miR-7108-3p, hsa-miR-4690-3p, hsa-miR-4319, hsa-miR-4774-5p, hsa-miR-450b-5p, hsa-miR-3674, hsa-miR-3142, hsa-miR-3191-3p, hsa-miR-615-3p, hsa-miR-3975, hsa-miR-585-5p, hsa-miR-6500-5p,
hsa-miR-3616-3p, hsa-miR-532-3p, hsa-miR-4271, hsa-miR-4299, hsa-miR-4704-5p, hsa-miR-551b-5p, hsa-miR-6780a-5p, hsa-miR-346, hsa-miR-767-3p, hsa-miR-6801-3p, hsa-miR-29a-3p, hsa-miR-181a-2-3p, hsa-miR-6865-3p, hsa-miR-4717-3p, hsa-miR-4313, hsa-miR-1185-1-3p, hsa-miR-3124-3p, hsa-miR-1537-3p, hsa-miR-4743-3p, hsa-miR-6826-5p, hsa-miR-6750-5p, hsa-miR-3074-3p, hsa-miR-19b-3p, hsa-miR-516a-3p, hsa-miR-6886-3p,
hsa-miR-378d, hsa-miR-6885-3p, hsa-miR-3187-3p, hsa-miR-6840-5p, hsa-miR-4646-3p, hsa-miR-656-3p, hsa-miR-6840-3p, hsa-miR-5583-3p, hsa-miR-5008-3p, hsa-miR-4663, hsa-miR-6845-3p, hsa-miR-671-5p, hsa-miR-551a, hsa-miR-548ao-5p, hsa-miR-1913, hsa-miR-548aw, hsa-miR-4469, hsa-miR-1245a, hsa-miR-362-3p, hsa-miR-576-3p, hsa-miR-4687-5p, hsa-miR-1915-3p, hsa-miR-26b-5p, hsa-miR-548m, hsa-miR-3169,
hsa-miR-6129, hsa-miR-520a-3p, hsa-miR-144-5p, hsa-miR-511-3p, hsa-miR-662, hsa-miR-7-1-3p, hsa-miR-6825-5p, hsa-miR-4670-3p, hsa-miR-6820-5p, hsa-miR-4669, hsa-miR-6824-3p, hsa-miR-7106-5p, hsa-miR-372-5p, hsa-miR-3156-5p, hsa-miR-6879-5p, hsa-miR-4515, hsa-miR-5572, hsa-miR-663b, hsa-miR-4523, hsa-miR-6735-5p, hsa-miR-7153-3p, hsa-miR-329-3p, hsa-miR-4721, hsa-miR-31-5p, hsa-miR-4706,
hsa-miR-519b-5p, hsa-miR-6893-5p, hsa-miR-6797-3p, hsa-miR-302a-3p, hsa-miR-298, hsa-miR-145-5p, hsa-miR-4325, hsa-miR-6766-3p, hsa-miR-563, hsa-miR-764, hsa-miR-4323, hsa-miR-519e-3p, hsa-miR-6822-3p, hsa-miR-99a-5p, hsa-miR-6810-5p, hsa-miR-625-3p, hsa-miR-542-5p, hsa-miR-328-3p, hsa-miR-5189-5p, hsa-miR-889-3p, hsa-miR-4692, hsa-miR-99a-3p, hsa-miR-4493, hsa-miR-4446-3p, hsa-miR-365a-5p,
hsa-miR-3942-5p, hsa-miR-6777-3p, hsa-miR-4701-5p, hsa-miR-495-5p, hsa-miR-4763-5p, hsa-miR-215-5p, hsa-miR-8069, hsa-miR-4746-3p, hsa-miR-513c-3p, hsa-miR-3907, hsa-miR-33a-3p, hsa-miR-876-3p, hsa-miR-3922-5p, hsa-miR-18b-5p, hsa-miR-493-3p, hsa-miR-151b, hsa-miR-181c-3p, hsa-miR-1912-3p, hsa-miR-199b-5p, hsa-miR-5571-5p, hsa-miR-4443, hsa-miR-139-5p, hsa-miR-3691-3p, hsa-miR-4496, hsa-miR-6807-5p,
hsa-miR-1282, hsa-miR-4436b-5p, hsa-miR-214-3p, hsa-miR-498-5p, hsa-miR-1914-3p, hsa-miR-3650, hsa-miR-27b-3p, hsa-miR-6847-3p, hsa-miR-96-3p, hsa-miR-376a-2-5p, hsa-miR-6781-3p, hsa-miR-6509-3p, hsa-miR-4775, hsa-miR-6832-5p, hsa-miR-7154-5p, hsa-miR-3065-3p, hsa-miR-4686, hsa-miR-6790-3p, hsa-miR-4434, hsa-miR-887-3p, hsa-miR-4761-3p, hsa-miR-519c-5p, hsa-miR-3680-3p, hsa-miR-4720-3p, hsa-miR-203a-3p,
hsa-miR-190a-3p, hsa-miR-1226-5p, hsa-miR-211-3p, hsa-miR-562, hsa-miR-2110, hsa-miR-28-3p, hsa-miR-548az-5p, hsa-miR-518c-3p, hsa-miR-3131, hsa-miR-6836-5p, hsa-miR-486-3p, hsa-miR-146b-3p, hsa-miR-1229-5p, hsa-miR-1252-5p, hsa-miR-4651, hsa-miR-4526, hsa-miR-223-3p, hsa-miR-6749-5p, hsa-miR-4516, hsa-miR-6748-3p, hsa-miR-4421, hsa-miR-216a-3p, hsa-miR-4479, hsa-miR-6509-5p, hsa-miR-659-5p,
hsa-miR-1321, hsa-miR-4677-3p, hsa-miR-4322, hsa-miR-6869-5p, hsa-miR-4530, hsa-miR-4260, hsa-miR-6761-3p, hsa-miR-142-5p, hsa-miR-4303, hsa-miR-6730-3p, hsa-miR-4694-5p, hsa-miR-4693-3p, hsa-miR-4758-5p, hsa-miR-6781-5p, hsa-miR-5696, hsa-miR-3945, hsa-miR-7843-5p, hsa-miR-378j, hsa-miR-4490, hsa-miR-5584-5p, hsa-miR-6513-3p, hsa-miR-6827-3p, hsa-miR-203a-5p, hsa-miR-3064-3p, hsa-miR-7158-3p,
hsa-miR-877-5p, hsa-miR-199a-3p, hsa-miR-766-3p, hsa-miR-4306, hsa-miR-1180-3p, hsa-miR-1290, hsa-miR-132-5p, hsa-miR-8062, hsa-miR-6715b-5p, hsa-miR-134-5p, hsa-miR-6809-3p, hsa-miR-517a-3p, hsa-miR-6883-3p, hsa-miR-6867-3p, hsa-miR-3165, hsa-miR-4761-5p, hsa-miR-6842-3p, hsa-miR-6516-3p, hsa-miR-6877-5p, hsa-miR-523-3p, hsa-miR-1180-5p, hsa-miR-505-3p, hsa-miR-34a-5p, hsa-miR-6802-5p, hsa-miR-95-5p,
hsa-miR-8076, hsa-miR-4483, hsa-miR-3119, hsa-miR-6864-5p, hsa-miR-3622a-3p, hsa-miR-604, hsa-miR-6749-3p, hsa-miR-924, hsa-miR-34c-3p, hsa-miR-4259, hsa-miR-548l, hsa-miR-4494, hsa-miR-548y, hsa-miR-6770-5p, hsa-miR-659-3p, hsa-miR-596, hsa-miR-4767, hsa-miR-6846-5p, hsa-miR-4668-5p, hsa-miR-637, hsa-miR-1258, hsa-miR-6784-5p, hsa-miR-4656, hsa-miR-622, hsa-miR-765,
hsa-miR-4711-5p, hsa-miR-4735-5p

microRNA set: cytoplasm (GO:0005737)
